# succinate dehydrogenase (ubiquinone) activity (GO:0008177)

Organism: Mus musculus
Source: miEAA, GO Annotations indirect mature

microRNAs (1):
mmu-miR-7b-5p
